ZRANB1 (Homo sapiens): relations recorded in curated interaction databases (part 4 of 5)

ZRANB1 interacts with PGP (BioGRID) [PMID 35944360]; PGPEP1 (BioGRID) [PMID 35944360]; PGRMC1 (BioGRID) [PMID 35944360]; PGRMC2 (BioGRID) [PMID 35944360]; PHACTR4 (BioGRID) [PMID 35944360]; PHAX (BioGRID) [PMID 35944360]; PHB1 (BioGRID) [PMID 35944360]; PHB2 (BioGRID) [PMID 35944360]; PHC2 (BioGRID) [PMID 35944360]; PHETA2 (BioGRID) [PMID 35944360]; PHF1 (IntAct/BioGRID) [PMID 32296183]; PHF10 (BioGRID) [PMID 35944360]; PHF19 (IntAct/BioGRID) [PMID 32296183]; PHF2 (BioGRID) [PMID 35944360]; PHF23 (BioGRID) [PMID 35944360]; PHF3 (BioGRID) [PMID 35944360]; PHF5A (BioGRID) [PMID 35944360]; PHF6 (BioGRID) [PMID 35944360]; PHF8 (BioGRID) [PMID 35944360]; PHGDH (BioGRID) [PMID 35944360]; PHKA1 (BioGRID) [PMID 33853758]; PHKA2 (BioGRID) [PMID 35944360]; PHKB (BioGRID) [PMID 35944360]; PHLDA3 (BioGRID) [PMID 35944360]; PHLDB2 (BioGRID) [PMID 35944360].
ZRANB1 interacts with PHPT1 (BioGRID) [PMID 35944360]; PHRF1 (BioGRID) [PMID 35944360]; PHYHIPL (BioGRID) [PMID 35944360]; PI4KA (BioGRID) [PMID 35944360]; PIGK (BioGRID) [PMID 35944360]; PIGS (BioGRID) [PMID 35944360]; PIGU (BioGRID) [PMID 35944360]; PIH1D1 (BioGRID) [PMID 33853758, 35944360]; PIK3C3 (BioGRID) [PMID 33637724, 33853758, 35944360]; PIK3R4 (BioGRID) [PMID 33853758, 35944360]; PIMREG (BioGRID) [PMID 35944360]; PIN1 (BioGRID) [PMID 35944360]; PIN4 (BioGRID) [PMID 35944360]; PINX1 (BioGRID) [PMID 35944360]; PIP (BioGRID) [PMID 35944360]; PIP4K2A (BioGRID) [PMID 35944360]; PIP4K2C (BioGRID) [PMID 35944360]; PIP5K1A (BioGRID) [PMID 35944360]; PIP5K1C (BioGRID) [PMID 35944360]; PIPOX (BioGRID) [PMID 35944360]; PIPSL (BioGRID) [PMID 33853758]; PIR (BioGRID) [PMID 35944360]; PISD (BioGRID) [PMID 35944360]; PITHD1 (BioGRID) [PMID 35944360]; PITPNB (BioGRID) [PMID 35944360].
ZRANB1 interacts with PITRM1 (BioGRID) [PMID 35944360]; PJA2 (BioGRID) [PMID 33853758]; PKHD1 (BioGRID) [PMID 35944360]; PKLR (BioGRID) [PMID 35944360]; PKM (BioGRID) [PMID 35944360]; PKN1 (IntAct/BioGRID) [PMID 32296183]; PKN2 (BioGRID) [PMID 35944360]; PKP1 (BioGRID) [PMID 35944360]; PKP2 (BioGRID) [PMID 35944360]; PKP3 (BioGRID) [PMID 35944360]; PKP4 (BioGRID) [PMID 35944360]; PLA2G2A (BioGRID) [PMID 35944360]; PLBD2 (BioGRID) [PMID 35944360]; PLCB1 (BioGRID) [PMID 35944360]; PLCG1 (BioGRID) [PMID 35944360]; PLCZ1 (BioGRID) [PMID 35944360]; PLD1 (BioGRID) [PMID 35944360]; PLD3 (BioGRID) [PMID 35944360]; PLEC (BioGRID) [PMID 35944360]; PLEKHA1 (BioGRID) [PMID 35944360]; PLEKHA5 (BioGRID) [PMID 35944360]; PLEKHA7 (BioGRID) [PMID 35944360]; PLEKHF2 (BioGRID) [PMID 35944360]; PLEKHN1 (IntAct/BioGRID) [PMID 32296183]; PLIN2 (BioGRID) [PMID 35944360].
ZRANB1 interacts with PLIN3 (BioGRID) [PMID 35944360]; PLK1 (BioGRID) [PMID 35944360]; PLOD1 (BioGRID) [PMID 35944360]; PLOD2 (BioGRID) [PMID 35944360]; PLOD3 (BioGRID) [PMID 35944360]; PLPBP (BioGRID) [PMID 35944360]; PLRG1 (BioGRID) [PMID 35944360]; PLS3 (BioGRID) [PMID 35944360]; PLXNB2 (BioGRID) [PMID 35944360]; PMF1 (BioGRID) [PMID 26186194, 33961781]; PML (BioGRID) [PMID 35944360]; PMM2 (BioGRID) [PMID 35944360]; PMPCA (BioGRID) [PMID 35944360]; PMPCB (BioGRID) [PMID 35944360]; PMVK (BioGRID) [PMID 35944360]; PNISR (BioGRID) [PMID 35944360]; PNKD (BioGRID) [PMID 35944360]; PNMA5 (IntAct/BioGRID) [PMID 32296183]; PNN (BioGRID) [PMID 35944360]; PNO1 (BioGRID) [PMID 35944360]; PNPLA6 (BioGRID) [PMID 35944360]; PNPO (BioGRID) [PMID 35944360]; PNPT1 (BioGRID) [PMID 35944360]; POF1B (BioGRID) [PMID 35944360]; POGK (BioGRID) [PMID 35944360].
ZRANB1 interacts with POGLUT3 (BioGRID) [PMID 35944360]; POGZ (BioGRID) [PMID 35944360]; POLA1 (BioGRID) [PMID 35944360]; POLA2 (BioGRID) [PMID 35944360]; POLB (BioGRID) [PMID 35944360]; POLD1 (BioGRID) [PMID 33853758, 35944360]; POLD2 (BioGRID) [PMID 35944360]; POLD3 (BioGRID) [PMID 35944360]; POLDIP2 (BioGRID) [PMID 35944360]; POLDIP3 (BioGRID) [PMID 32296183, 35944360]; POLE3 (BioGRID) [PMID 35944360]; POLL (IntAct/BioGRID) [PMID 32296183]; POLR1A (BioGRID) [PMID 35944360]; POLR1B (BioGRID) [PMID 35944360]; POLR1C (IntAct/BioGRID) [PMID 32296183, 35944360]; POLR1D (BioGRID) [PMID 35944360]; POLR1E (BioGRID) [PMID 35944360]; POLR1F (BioGRID) [PMID 35944360]; POLR1G (BioGRID) [PMID 35944360]; POLR1H (BioGRID) [PMID 35944360]; POLR2A (BioGRID) [PMID 35944360]; POLR2B (BioGRID) [PMID 35944360]; POLR2C (BioGRID) [PMID 35944360]; POLR2D (BioGRID) [PMID 35944360]; POLR2E (BioGRID) [PMID 35944360].
ZRANB1 interacts with POLR2H (BioGRID) [PMID 35944360]; POLR2I (BioGRID) [PMID 35944360]; POLR2J (BioGRID) [PMID 35944360]; POLR2K (BioGRID) [PMID 35944360]; POLR2L (BioGRID) [PMID 35944360]; POLR2M (BioGRID) [PMID 35944360]; POLR3A (BioGRID) [PMID 35944360]; POLR3B (BioGRID) [PMID 35944360]; POLR3C (BioGRID) [PMID 35944360]; POLR3D (BioGRID) [PMID 35944360]; POLR3E (BioGRID) [PMID 35944360]; POLR3F (BioGRID) [PMID 35944360]; POLR3K (BioGRID) [PMID 35944360]; POLRMT (BioGRID) [PMID 33853758, 35944360]; POM121C (BioGRID) [PMID 35944360]; PON2 (BioGRID) [PMID 35944360]; POP1 (BioGRID) [PMID 35944360]; POP4 (BioGRID) [PMID 35944360]; POP5 (BioGRID) [PMID 35944360]; POP7 (BioGRID) [PMID 35944360]; POR (BioGRID) [PMID 35944360]; POU2F1 (BioGRID) [PMID 35944360]; PPA1 (BioGRID) [PMID 35944360]; PPA2 (BioGRID) [PMID 35944360]; PPAN (BioGRID) [PMID 35944360].
ZRANB1 interacts with PPAT (BioGRID) [PMID 35944360]; PPFIA1 (BioGRID) [PMID 35944360]; PPFIBP1 (BioGRID) [PMID 35944360]; PPHLN1 (BioGRID) [PMID 35944360]; PPIA (BioGRID) [PMID 35944360]; PPIB (BioGRID) [PMID 35944360]; PPID (BioGRID) [PMID 35944360]; PPIF (BioGRID) [PMID 35944360]; PPIG (BioGRID) [PMID 35944360]; PPIH (BioGRID) [PMID 35944360]; PPIL1 (BioGRID) [PMID 35944360]; PPIL2 (BioGRID) [PMID 35944360]; PPIL3 (BioGRID) [PMID 35944360]; PPIL4 (BioGRID) [PMID 35944360]; PPM1A (BioGRID) [PMID 35944360]; PPM1B (BioGRID) [PMID 35944360]; PPM1G (BioGRID) [PMID 35944360]; PPM1H (BioGRID) [PMID 35944360]; PPME1 (BioGRID) [PMID 35944360]; PPP1CA (BioGRID) [PMID 35944360]; PPP1CB (BioGRID) [PMID 35944360]; PPP1CC (BioGRID) [PMID 35944360]; PPP1R10 (BioGRID) [PMID 35944360]; PPP1R11 (BioGRID) [PMID 35944360]; PPP1R12A (BioGRID) [PMID 35944360].
ZRANB1 interacts with PPP1R13L (BioGRID) [PMID 35944360]; PPP1R14B (BioGRID) [PMID 35944360]; PPP1R18 (IntAct/BioGRID) [PMID 32296183]; PPP1R2 (BioGRID) [PMID 35944360]; PPP1R21 (BioGRID) [PMID 35944360]; PPP1R35 (BioGRID) [PMID 35944360]; PPP1R7 (BioGRID) [PMID 35944360]; PPP1R8 (BioGRID) [PMID 35944360]; PPP1R9A (BioGRID) [PMID 35944360]; PPP2CA (BioGRID) [PMID 35944360]; PPP2R1A (BioGRID) [PMID 35944360]; PPP2R1B (IntAct/BioGRID) [PMID 19615732]; PPP2R2A (BioGRID) [PMID 35944360]; PPP2R2D (BioGRID) [PMID 35944360]; PPP2R5B (BioGRID) [PMID 35944360]; PPP2R5D (BioGRID) [PMID 35944360]; PPP2R5E (BioGRID) [PMID 35944360]; PPP3CB (BioGRID) [PMID 35944360]; PPP4C (BioGRID) [PMID 35944360]; PPP4R1 (BioGRID) [PMID 35944360]; PPP5C (BioGRID) [PMID 35944360]; PPP6C (BioGRID) [PMID 35944360]; PPP6R1 (BioGRID) [PMID 35944360]; PPP6R2 (BioGRID) [PMID 33853758, 35944360]; PPT1 (BioGRID) [PMID 35944360].
ZRANB1 interacts with PQBP1 (BioGRID) [PMID 35944360]; PRAG1 (BioGRID) [PMID 35944360]; PRAM1 (BioGRID) [PMID 35944360]; PRAMEF25 (BioGRID) [PMID 35944360]; PRC1 (BioGRID) [PMID 35944360]; PRCC (BioGRID) [PMID 35944360]; PRCP (BioGRID) [PMID 35944360]; PRDX1 (BioGRID) [PMID 35944360]; PRDX2 (BioGRID) [PMID 35944360]; PRDX3 (BioGRID) [PMID 35944360]; PRDX4 (BioGRID) [PMID 35944360]; PRDX5 (BioGRID) [PMID 35944360]; PRDX6 (BioGRID) [PMID 35944360]; PREB (BioGRID) [PMID 35944360]; PREP (BioGRID) [PMID 35944360]; PRG2 (BioGRID) [PMID 35944360]; PRIM2 (BioGRID) [PMID 35944360]; PRKAA1 (BioGRID) [PMID 35944360]; PRKAG1 (BioGRID) [PMID 33853758]; PRKAR1A (BioGRID) [PMID 35944360]; PRKAR2A (BioGRID) [PMID 35944360]; PRKAR2B (BioGRID) [PMID 35944360]; PRKCA (BioGRID) [PMID 35944360]; PRKCSH (BioGRID) [PMID 35944360]; PRKDC (BioGRID) [PMID 35944360].
ZRANB1 interacts with PRKRA (BioGRID) [PMID 35944360]; PRKRIP1 (BioGRID) [PMID 35944360]; PRMT1 (BioGRID) [PMID 35944360]; PRMT3 (BioGRID) [PMID 35944360]; PRMT5 (BioGRID) [PMID 35944360]; PRORP (BioGRID) [PMID 35944360]; PROSER2 (BioGRID) [PMID 35944360]; PROX1 (BioGRID) [PMID 35944360]; PRP4K (BioGRID) [PMID 35944360]; PRPF18 (IntAct/BioGRID) [PMID 32296183, 35944360]; PRPF19 (BioGRID) [PMID 35944360]; PRPF3 (IntAct/BioGRID) [PMID 32296183, 35944360]; PRPF31 (IntAct/BioGRID) [PMID 32296183, 35944360]; PRPF38A (BioGRID) [PMID 35944360]; PRPF38B (BioGRID) [PMID 35944360]; PRPF4 (BioGRID) [PMID 35944360]; PRPF40A (BioGRID) [PMID 35944360]; PRPF6 (BioGRID) [PMID 35944360]; PRPF8 (BioGRID) [PMID 35944360]; PRPS1 (BioGRID) [PMID 35944360]; PRPS2 (BioGRID) [PMID 35944360]; PRPSAP1 (BioGRID) [PMID 35944360]; PRPSAP2 (BioGRID) [PMID 35944360]; PRR15 (BioGRID) [PMID 35944360]; PRRC2A (BioGRID) [PMID 35944360].
ZRANB1 interacts with PRRC2B (BioGRID) [PMID 35944360]; PRRC2C (BioGRID) [PMID 35944360]; PRSS1 (BioGRID) [PMID 35944360]; PRSS3P2 (BioGRID) [PMID 35944360]; PRXL2A (BioGRID) [PMID 35944360]; PSAP (BioGRID) [PMID 33853758, 35944360]; PSAT1 (BioGRID) [PMID 35944360]; PSD4 (BioGRID) [PMID 35944360]; PSIP1 (BioGRID) [PMID 35944360]; PSMA1 (BioGRID) [PMID 35944360]; PSMA2 (BioGRID) [PMID 35944360]; PSMA3 (BioGRID) [PMID 35944360]; PSMA4 (BioGRID) [PMID 35944360]; PSMA5 (BioGRID) [PMID 35944360]; PSMA6 (BioGRID) [PMID 35944360]; PSMA7 (BioGRID) [PMID 35944360]; PSMB1 (BioGRID) [PMID 35944360]; PSMB2 (BioGRID) [PMID 35944360]; PSMB3 (BioGRID) [PMID 35944360]; PSMB4 (BioGRID) [PMID 35944360]; PSMB5 (BioGRID) [PMID 35944360]; PSMB6 (BioGRID) [PMID 35944360]; PSMB7 (BioGRID) [PMID 35944360]; PSMB9 (BioGRID) [PMID 35944360]; PSMC1 (BioGRID) [PMID 35944360].
ZRANB1 interacts with PSMC2 (BioGRID) [PMID 35944360]; PSMC3 (BioGRID) [PMID 35944360]; PSMC4 (BioGRID) [PMID 35944360]; PSMC5 (BioGRID) [PMID 35944360]; PSMC6 (BioGRID) [PMID 35944360]; PSMD1 (BioGRID) [PMID 35944360]; PSMD10 (BioGRID) [PMID 35944360]; PSMD11 (BioGRID) [PMID 35944360]; PSMD12 (BioGRID) [PMID 35944360]; PSMD13 (BioGRID) [PMID 35944360]; PSMD14 (BioGRID) [PMID 35944360]; PSMD2 (BioGRID) [PMID 35944360]; PSMD3 (BioGRID) [PMID 35944360]; PSMD4 (BioGRID) [PMID 35944360]; PSMD5 (BioGRID) [PMID 35944360]; PSMD6 (BioGRID) [PMID 35944360]; PSMD7 (BioGRID) [PMID 35944360]; PSMD8 (BioGRID) [PMID 35944360]; PSMD9 (BioGRID) [PMID 35944360]; PSME1 (BioGRID) [PMID 35944360]; PSME2 (BioGRID) [PMID 35944360]; PSME3 (BioGRID) [PMID 35944360]; PSME3IP1 (BioGRID) [PMID 35944360]; PSME4 (BioGRID) [PMID 33853758]; PSMF1 (BioGRID) [PMID 35944360].
ZRANB1 interacts with PSMG1 (BioGRID) [PMID 35944360]; PSMG2 (BioGRID) [PMID 35944360]; PSPC1 (IntAct/BioGRID) [PMID 32296183, 35944360]; PSPH (BioGRID) [PMID 35944360]; PSRC1 (BioGRID) [PMID 35944360]; PTBP1 (BioGRID) [PMID 35944360]; PTBP3 (BioGRID) [PMID 35944360]; PTCD3 (BioGRID) [PMID 35944360]; PTDSS1 (BioGRID) [PMID 35944360]; PTGES2 (BioGRID) [PMID 35944360]; PTGES3 (BioGRID) [PMID 35944360]; PTGR1 (BioGRID) [PMID 35944360]; PTK7 (BioGRID) [PMID 35944360]; PTMA (BioGRID) [PMID 35944360]; PTMS (BioGRID) [PMID 35944360]; PTOV1 (BioGRID) [PMID 35944360]; PTP4A1 (BioGRID) [PMID 35944360]; PTPMT1 (BioGRID) [PMID 35944360]; PTPN1 (BioGRID) [PMID 35944360]; PTPN11 (BioGRID) [PMID 35944360]; PTPN12 (BioGRID) [PMID 35944360]; PTPN14 (BioGRID) [PMID 35944360]; PTPN2 (BioGRID) [PMID 35944360]; PTPN23 (BioGRID) [PMID 35944360]; PTPN6 (BioGRID) [PMID 35944360].
ZRANB1 interacts with PTPRB (BioGRID) [PMID 35944360]; PTPRK (BioGRID) [PMID 35944360]; PTPRM (BioGRID) [PMID 35944360]; PTRH1 (BioGRID) [PMID 35944360]; PTRH2 (BioGRID) [PMID 35944360]; PTRHD1 (BioGRID) [PMID 33853758]; PTS (BioGRID) [PMID 35944360]; PTTG1IP (BioGRID) [PMID 35944360]; PUF60 (BioGRID) [PMID 35944360]; PUM1 (BioGRID) [PMID 35944360]; PUM2 (BioGRID) [PMID 35944360]; PURA (BioGRID) [PMID 35944360]; PUS1 (BioGRID) [PMID 35944360]; PUS7 (BioGRID) [PMID 35944360]; PWP1 (BioGRID) [PMID 35944360]; PWWP2A (BioGRID) [PMID 35944360]; PYCR1 (BioGRID) [PMID 35944360]; PYCR2 (BioGRID) [PMID 35944360]; PYGB (BioGRID) [PMID 35944360]; PYGL (BioGRID) [PMID 35944360]; PYM1 (BioGRID) [PMID 35944360]; QARS1 (IntAct/BioGRID) [PMID 32296183, 35944360]; QDPR (BioGRID) [PMID 35944360]; QKI (BioGRID) [PMID 35944360]; QPCT (BioGRID) [PMID 35944360].
ZRANB1 interacts with QPCTL (BioGRID) [PMID 35944360]; QPRT (BioGRID) [PMID 35944360]; QSOX2 (BioGRID) [PMID 35944360]; QTRT1 (BioGRID) [PMID 35944360]; R3HDM1 (BioGRID) [PMID 35944360]; R3HDM4 (BioGRID) [PMID 35944360]; RAB10 (BioGRID) [PMID 35944360]; RAB11A (BioGRID) [PMID 35944360]; RAB11FIP1 (BioGRID) [PMID 35944360]; RAB11FIP2 (BioGRID) [PMID 35944360]; RAB11FIP3 (BioGRID) [PMID 35944360]; RAB11FIP5 (BioGRID) [PMID 35944360]; RAB13 (BioGRID) [PMID 35944360]; RAB14 (BioGRID) [PMID 35944360]; RAB18 (BioGRID) [PMID 35944360]; RAB1A (BioGRID) [PMID 35944360]; RAB1B (BioGRID) [PMID 35944360]; RAB21 (BioGRID) [PMID 35944360]; RAB2A (BioGRID) [PMID 35944360]; RAB35 (BioGRID) [PMID 35944360]; RAB3GAP1 (BioGRID) [PMID 35944360]; RAB3GAP2 (BioGRID) [PMID 35944360]; RAB5A (BioGRID) [PMID 35944360]; RAB5B (BioGRID) [PMID 35944360]; RAB5C (BioGRID) [PMID 35944360].
ZRANB1 interacts with RAB6A (BioGRID) [PMID 35944360]; RAB7A (BioGRID) [PMID 35944360]; RAB8A (BioGRID) [PMID 35944360]; RABEP1 (BioGRID) [PMID 35944360]; RABEP2 (BioGRID) [PMID 33853758, 35944360]; RABGAP1 (BioGRID) [PMID 35944360]; RABGGTB (BioGRID) [PMID 35944360]; RABL6 (BioGRID) [PMID 35944360]; RAC1 (BioGRID) [PMID 35944360]; RACGAP1 (BioGRID) [PMID 35944360]; RACK1 (BioGRID) [PMID 35944360]; RAD21 (BioGRID) [PMID 35944360]; RAD23B (BioGRID) [PMID 35944360]; RAD50 (BioGRID) [PMID 35944360]; RAD51AP1 (BioGRID) [PMID 35944360]; RAE1 (BioGRID) [PMID 35944360]; RAI1 (BioGRID) [PMID 35944360]; RALA (BioGRID) [PMID 35944360]; RALGAPA1 (BioGRID) [PMID 35944360]; RALY (BioGRID) [PMID 35944360]; RAMAC (BioGRID) [PMID 35944360]; RAN (BioGRID) [PMID 35944360]; RANBP1 (BioGRID) [PMID 35944360]; RANBP2 (BioGRID) [PMID 35944360]; RANBP3 (BioGRID) [PMID 35944360].
ZRANB1 interacts with RANGAP1 (BioGRID) [PMID 35944360]; RAP1B (BioGRID) [PMID 35944360]; RAP1GAP (BioGRID) [PMID 35944360]; RAPGEF3 (BioGRID) [PMID 32296183]; RAPGEF6 (BioGRID) [PMID 35944360]; RARA (BioGRID) [PMID 35944360]; RARS1 (BioGRID) [PMID 33853758, 35944360]; RARS2 (BioGRID) [PMID 35944360]; RASAL3 (IntAct/BioGRID) [PMID 32296183]; RAVER1 (BioGRID) [PMID 35944360]; RB1 (BioGRID) [PMID 35944360]; RB1CC1 (BioGRID) [PMID 35944360]; RBBP4 (BioGRID) [PMID 35944360]; RBBP5 (BioGRID) [PMID 35944360]; RBBP6 (BioGRID) [PMID 35944360]; RBBP7 (BioGRID) [PMID 35944360]; RBCK1 (BioGRID) [PMID 33853758]; RBFA (BioGRID) [PMID 35944360]; RBIS (BioGRID) [PMID 35944360]; RBM10 (BioGRID) [PMID 35944360]; RBM12 (BioGRID) [PMID 35944360]; RBM14 (BioGRID) [PMID 35944360]; RBM15 (BioGRID) [PMID 35944360]; RBM15B (BioGRID) [PMID 35944360]; RBM17 (BioGRID) [PMID 35944360].
ZRANB1 interacts with RBM22 (BioGRID) [PMID 35944360]; RBM25 (BioGRID) [PMID 35944360]; RBM26 (BioGRID) [PMID 35944360]; RBM27 (BioGRID) [PMID 35944360]; RBM28 (BioGRID) [PMID 35944360]; RBM3 (BioGRID) [PMID 35944360]; RBM33 (BioGRID) [PMID 35944360]; RBM34 (BioGRID) [PMID 35944360]; RBM39 (BioGRID) [PMID 35944360]; RBM4 (BioGRID) [PMID 35944360]; RBM41 (BioGRID) [PMID 35944360]; RBM42 (BioGRID) [PMID 35944360]; RBM5 (BioGRID) [PMID 35944360]; RBM6 (BioGRID) [PMID 33853758, 35944360]; RBM7 (BioGRID) [PMID 35944360]; RBM8A (BioGRID) [PMID 35944360]; RBMS1 (BioGRID) [PMID 35944360]; RBMX (BioGRID) [PMID 35944360]; RBMX2 (BioGRID) [PMID 35944360]; RBMXL1 (BioGRID) [PMID 35944360]; RBP1 (BioGRID) [PMID 33853758]; RBP4 (BioGRID) [PMID 35944360]; RBPJ (BioGRID) [PMID 35944360]; RBPMS (BioGRID) [PMID 35944360]; RBX1 (BioGRID) [PMID 35944360].
ZRANB1 interacts with RCC1 (BioGRID) [PMID 35944360]; RCC1L (BioGRID) [PMID 35944360]; RCC2 (BioGRID) [PMID 35944360]; RCCD1 (BioGRID) [PMID 33853758]; RCL1 (BioGRID) [PMID 35944360]; RCN1 (BioGRID) [PMID 35944360]; RCN2 (BioGRID) [PMID 35944360]; RCOR1 (BioGRID) [PMID 35944360]; RDH11 (BioGRID) [PMID 35944360]; RDH14 (BioGRID) [PMID 35944360]; RDX (BioGRID) [PMID 35944360]; RECQL (BioGRID) [PMID 35944360]; RECQL5 (BioGRID) [PMID 35944360]; REEP2 (BioGRID) [PMID 35944360]; REEP3 (BioGRID) [PMID 35944360]; REEP4 (BioGRID) [PMID 35944360]; RELA (BioGRID) [PMID 35944360]; RELCH (BioGRID) [PMID 35944360]; RELL1 (BioGRID) [PMID 35944360]; RELN (BioGRID) [PMID 35944360]; REPIN1 (BioGRID) [PMID 35944360]; REPS1 (BioGRID) [PMID 35944360]; RERE (BioGRID) [PMID 35944360]; RET (BioGRID) [PMID 35944360]; RETREG2 (BioGRID) [PMID 35944360].
ZRANB1 interacts with RETSAT (BioGRID) [PMID 35944360]; REXO4 (BioGRID) [PMID 35944360]; RFC1 (BioGRID) [PMID 35944360]; RFC2 (BioGRID) [PMID 35944360]; RFC3 (BioGRID) [PMID 35944360]; RFC4 (BioGRID) [PMID 35944360]; RFC5 (BioGRID) [PMID 33853758, 35944360]; RFXAP (BioGRID) [PMID 35944360]; RGPD3 (BioGRID) [PMID 35944360]; RGPD4 (BioGRID) [PMID 35944360]; RGS3 (BioGRID) [PMID 35944360]; RHBDF2 (BioGRID) [PMID 35944360]; RHOA (BioGRID) [PMID 35944360]; RHOBTB3 (IntAct/BioGRID) [PMID 32296183, 35944360]; RHOT2 (BioGRID) [PMID 35944360]; RICTOR (BioGRID) [PMID 35944360]; RIF1 (BioGRID) [PMID 35944360]; RING1 (BioGRID) [PMID 35944360]; RIOK1 (BioGRID) [PMID 35944360]; RIOK2 (BioGRID) [PMID 35944360]; RIOK3 (BioGRID) [PMID 35944360]; RIOX1 (BioGRID) [PMID 35944360]; RIOX2 (BioGRID) [PMID 35944360]; RLIM (BioGRID) [PMID 33853758]; RMDN3 (BioGRID) [PMID 35944360].
ZRANB1 interacts with RMI2 (BioGRID) [PMID 35944360]; RMND1 (BioGRID) [PMID 33853758, 35944360]; RMND5A (BioGRID) [PMID 33853758]; RNASEH1 (BioGRID) [PMID 35944360]; RNF10 (BioGRID) [PMID 35944360]; RNF113A (BioGRID) [PMID 35944360]; RNF114 (BioGRID) [PMID 33853758, 35944360]; RNF138 (BioGRID) [PMID 35944360]; RNF168 (BioGRID) [PMID 35944360]; RNF2 (BioGRID) [PMID 35944360]; RNF20 (BioGRID) [PMID 35944360]; RNF213 (BioGRID) [PMID 35944360]; RNF220 (BioGRID) [PMID 35944360]; RNF31 (BioGRID) [PMID 35944360]; RNF40 (BioGRID) [PMID 35944360]; RNF7 (BioGRID) [PMID 35944360]; RNH1 (BioGRID) [PMID 35944360]; RNMT (BioGRID) [PMID 35944360]; RNPEP (BioGRID) [PMID 35944360]; RNPS1 (IntAct/BioGRID) [PMID 32296183, 35944360]; ROBO1 (BioGRID) [PMID 35944360]; ROCK1 (BioGRID) [PMID 35944360]; ROCK2 (BioGRID) [PMID 35944360]; RP9 (BioGRID) [PMID 35944360]; RPA1 (BioGRID) [PMID 35944360].
ZRANB1 interacts with RPA2 (BioGRID) [PMID 35944360]; RPA3 (BioGRID) [PMID 35944360]; RPAP1 (BioGRID) [PMID 35944360]; RPAP2 (BioGRID) [PMID 35944360]; RPAP3 (BioGRID) [PMID 35944360]; RPIA (BioGRID) [PMID 33853758]; RPL10 (BioGRID) [PMID 35944360]; RPL10A (BioGRID) [PMID 35944360]; RPL11 (BioGRID) [PMID 35944360]; RPL12 (BioGRID) [PMID 35944360]; RPL13 (BioGRID) [PMID 35944360]; RPL13A (BioGRID) [PMID 35944360]; RPL14 (BioGRID) [PMID 35944360]; RPL15 (BioGRID) [PMID 35944360]; RPL17 (BioGRID) [PMID 35944360]; RPL18 (BioGRID) [PMID 35944360]; RPL18A (BioGRID) [PMID 35944360]; RPL19 (BioGRID) [PMID 35944360]; RPL21 (BioGRID) [PMID 35944360]; RPL22 (BioGRID) [PMID 35944360]; RPL22L1 (BioGRID) [PMID 35944360]; RPL23 (BioGRID) [PMID 35944360]; RPL23A (BioGRID) [PMID 35944360]; RPL24 (BioGRID) [PMID 35944360]; RPL26 (BioGRID) [PMID 35944360].
ZRANB1 interacts with RPL26L1 (BioGRID) [PMID 35944360]; RPL27 (BioGRID) [PMID 35944360]; RPL27A (BioGRID) [PMID 35944360]; RPL28 (BioGRID) [PMID 35944360]; RPL29 (BioGRID) [PMID 35944360]; RPL3 (BioGRID) [PMID 35944360]; RPL30 (BioGRID) [PMID 35944360]; RPL31 (BioGRID) [PMID 35944360]; RPL32 (BioGRID) [PMID 35944360]; RPL34 (BioGRID) [PMID 35944360]; RPL35 (BioGRID) [PMID 35944360]; RPL35A (BioGRID) [PMID 35944360]; RPL36 (BioGRID) [PMID 35944360]; RPL36A (BioGRID) [PMID 35944360]; RPL37A (BioGRID) [PMID 35944360]; RPL38 (BioGRID) [PMID 35944360]; RPL4 (BioGRID) [PMID 35944360]; RPL5 (BioGRID) [PMID 35944360]; RPL6 (BioGRID) [PMID 35944360]; RPL7 (BioGRID) [PMID 35944360]; RPL7A (BioGRID) [PMID 35944360]; RPL7L1 (BioGRID) [PMID 35944360]; RPL8 (BioGRID) [PMID 35944360]; RPL9 (BioGRID) [PMID 35944360]; RPL9P7 (BioGRID) [PMID 35944360].
ZRANB1 interacts with RPL9P8 (BioGRID) [PMID 35944360]; RPLP0 (BioGRID) [PMID 35944360]; RPLP1 (BioGRID) [PMID 35944360]; RPLP2 (BioGRID) [PMID 35944360]; RPN1 (BioGRID) [PMID 35944360]; RPN2 (BioGRID) [PMID 35944360]; RPP14 (BioGRID) [PMID 35944360]; RPP21 (BioGRID) [PMID 35944360]; RPP25L (BioGRID) [PMID 35944360]; RPP30 (BioGRID) [PMID 35944360]; RPP38 (BioGRID) [PMID 35944360]; RPP40 (BioGRID) [PMID 35944360]; RPRD1B (BioGRID) [PMID 35944360]; RPRD2 (BioGRID) [PMID 35944360]; RPS10 (BioGRID) [PMID 35944360]; RPS11 (BioGRID) [PMID 35944360]; RPS12 (BioGRID) [PMID 35944360]; RPS13 (BioGRID) [PMID 35944360]; RPS14 (BioGRID) [PMID 35944360]; RPS15 (BioGRID) [PMID 35944360]; RPS15A (BioGRID) [PMID 35944360]; RPS16 (BioGRID) [PMID 35944360]; RPS17 (BioGRID) [PMID 35944360]; RPS18 (BioGRID) [PMID 35944360]; RPS19 (BioGRID) [PMID 35944360].
ZRANB1 interacts with RPS19BP1 (BioGRID) [PMID 35944360]; RPS2 (BioGRID) [PMID 35944360]; RPS20 (BioGRID) [PMID 35944360]; RPS21 (BioGRID) [PMID 35944360]; RPS23 (BioGRID) [PMID 35944360]; RPS24 (BioGRID) [PMID 35944360]; RPS25 (BioGRID) [PMID 35944360]; RPS26 (BioGRID) [PMID 35944360]; RPS27 (BioGRID) [PMID 35944360]; RPS27A (BioGRID) [PMID 35944360]; RPS27L (BioGRID) [PMID 35944360]; RPS28 (BioGRID) [PMID 35944360]; RPS29 (BioGRID) [PMID 35944360]; RPS3 (BioGRID) [PMID 35944360]; RPS3A (BioGRID) [PMID 35944360]; RPS4X (BioGRID) [PMID 35944360]; RPS4Y1 (BioGRID) [PMID 35944360]; RPS5 (BioGRID) [PMID 35944360]; RPS6 (BioGRID) [PMID 35944360]; RPS6KA1 (BioGRID) [PMID 35944360]; RPS6KA3 (BioGRID) [PMID 35944360]; RPS6KB1 (BioGRID) [PMID 35944360]; RPS6KB2 (BioGRID) [PMID 35944360]; RPS7 (BioGRID) [PMID 35944360]; RPS8 (BioGRID) [PMID 35944360].
ZRANB1 interacts with RPS9 (BioGRID) [PMID 35944360]; RPSA (BioGRID) [PMID 35944360]; RPUSD3 (BioGRID) [PMID 35944360]; RPUSD4 (BioGRID) [PMID 33853758, 35944360]; RRAGC (BioGRID) [PMID 33853758]; RRBP1 (BioGRID) [PMID 35944360]; RREB1 (BioGRID) [PMID 35944360]; RRM1 (BioGRID) [PMID 35944360]; RRM2 (BioGRID) [PMID 35944360]; RRP1 (BioGRID) [PMID 35944360]; RRP12 (BioGRID) [PMID 35944360]; RRP15 (BioGRID) [PMID 33853758, 35944360]; RRP1B (BioGRID) [PMID 35944360]; RRP36 (BioGRID) [PMID 35944360]; RSAD1 (BioGRID) [PMID 35944360]; RSBN1 (BioGRID) [PMID 35944360]; RSBN1L (BioGRID) [PMID 35944360]; RSL1D1 (BioGRID) [PMID 35944360]; RSRC1 (BioGRID) [PMID 35944360]; RSRC2 (BioGRID) [PMID 35944360]; RSU1 (BioGRID) [PMID 35944360]; RTCA (BioGRID) [PMID 35944360]; RTCB (BioGRID) [PMID 35944360]; RTF1 (BioGRID) [PMID 35944360]; RTF2 (BioGRID) [PMID 35944360].
ZRANB1 interacts with RTKN (BioGRID) [PMID 35944360]; RTN4 (BioGRID) [PMID 35944360]; RTRAF (BioGRID) [PMID 35944360]; RUFY1 (BioGRID) [PMID 35944360]; RUSF1 (BioGRID) [PMID 35944360]; RUVBL1 (BioGRID) [PMID 35944360]; RUVBL2 (BioGRID) [PMID 35944360]; RYBP (BioGRID) [PMID 35944360]; S100A10 (BioGRID) [PMID 35944360]; S100A11 (BioGRID) [PMID 35944360]; S100A13 (BioGRID) [PMID 35944360]; S100A16 (BioGRID) [PMID 35944360]; S100A7 (BioGRID) [PMID 35944360]; S100A8 (BioGRID) [PMID 35944360]; S100A9 (BioGRID) [PMID 35944360]; S100P (BioGRID) [PMID 35944360]; SACM1L (BioGRID) [PMID 35944360]; SAE1 (BioGRID) [PMID 35944360]; SAFB (BioGRID) [PMID 35944360]; SAFB2 (BioGRID) [PMID 33853758, 35944360]; SAMHD1 (BioGRID) [PMID 35944360]; SAMM50 (BioGRID) [PMID 35944360]; SAP18 (BioGRID) [PMID 35944360]; SAP30BP (BioGRID) [PMID 35944360]; SAR1A (BioGRID) [PMID 35944360].
ZRANB1 interacts with SAR1B (BioGRID) [PMID 35944360]; SARDH (BioGRID) [PMID 35944360]; SARNP (BioGRID) [PMID 35944360]; SARS1 (BioGRID) [PMID 35944360]; SARS2 (BioGRID) [PMID 35944360]; SART1 (BioGRID) [PMID 35944360]; SART3 (BioGRID) [PMID 35944360]; SBDS (BioGRID) [PMID 35944360]; SBF1 (BioGRID) [PMID 33853758, 35944360]; SBSN (BioGRID) [PMID 35944360]; SCAF1 (BioGRID) [PMID 35944360]; SCAF11 (BioGRID) [PMID 35944360]; SCAF4 (BioGRID) [PMID 35944360]; SCAF8 (BioGRID) [PMID 35944360]; SCAMP3 (BioGRID) [PMID 35944360]; SCAPER (BioGRID) [PMID 35944360]; SCCPDH (BioGRID) [PMID 35944360]; SCD (BioGRID) [PMID 35944360]; SCFD1 (BioGRID) [PMID 35944360]; SCFD2 (BioGRID) [PMID 35944360]; SCNM1 (BioGRID) [PMID 35944360]; SCO1 (BioGRID) [PMID 35944360]; SCO2 (BioGRID) [PMID 35944360]; SCOC (BioGRID) [PMID 35944360]; SCP2 (BioGRID) [PMID 35944360].
ZRANB1 interacts with SCRIB (BioGRID) [PMID 35944360]; SCRN1 (BioGRID) [PMID 35944360]; SCYL1 (BioGRID) [PMID 35944360]; SCYL2 (BioGRID) [PMID 35944360]; SDAD1 (BioGRID) [PMID 35944360]; SDCBP (IntAct/BioGRID) [PMID 32296183]; SDE2 (BioGRID) [PMID 35944360]; SDF2 (BioGRID) [PMID 35944360]; SDF4 (BioGRID) [PMID 35944360]; SDHA (BioGRID) [PMID 35944360]; SDHAF3 (BioGRID) [PMID 35944360]; SDHB (BioGRID) [PMID 35944360]; SEC13 (BioGRID) [PMID 35944360]; SEC16A (BioGRID) [PMID 35944360]; SEC22B (BioGRID) [PMID 35944360]; SEC23A (BioGRID) [PMID 35944360]; SEC23B (BioGRID) [PMID 35944360]; SEC23IP (BioGRID) [PMID 35944360]; SEC24A (BioGRID) [PMID 35944360]; SEC24C (BioGRID) [PMID 35944360]; SEC31A (BioGRID) [PMID 35944360]; SEC61A1 (BioGRID) [PMID 33853758, 35944360]; SEC61B (BioGRID) [PMID 35944360]; SEC63 (BioGRID) [PMID 35944360]; SEH1L (BioGRID) [PMID 35944360].
ZRANB1 interacts with SEL1L (BioGRID) [PMID 35944360]; SELENOH (BioGRID) [PMID 35944360]; SEMA3B (BioGRID) [PMID 35944360]; SENP2 (BioGRID) [PMID 35944360]; SENP6 (BioGRID) [PMID 35944360]; SEPHS1 (BioGRID) [PMID 33853758, 35944360]; SEPTIN10 (BioGRID) [PMID 35944360]; SEPTIN11 (BioGRID) [PMID 35944360]; SEPTIN2 (BioGRID) [PMID 35944360]; SEPTIN7 (BioGRID) [PMID 35944360]; SEPTIN8 (BioGRID) [PMID 35944360]; SEPTIN9 (BioGRID) [PMID 35944360]; SERBP1 (BioGRID) [PMID 35944360]; SERF1A (BioGRID) [PMID 35944360]; SERF1B (BioGRID) [PMID 35944360]; SERF2 (BioGRID) [PMID 35944360]; SERPINA1 (BioGRID) [PMID 35944360]; SERPINB12 (BioGRID) [PMID 35944360]; SERPINB3 (BioGRID) [PMID 35944360]; SERPINC1 (BioGRID) [PMID 35944360]; SERPINH1 (BioGRID) [PMID 35944360]; SESTD1 (BioGRID) [PMID 33853758, 35944360]; SET (BioGRID) [PMID 35944360]; SETX (BioGRID) [PMID 35944360]; SF1 (BioGRID) [PMID 35944360].
ZRANB1 interacts with SF3A1 (BioGRID) [PMID 35944360]; SF3A2 (BioGRID) [PMID 35944360]; SF3A3 (BioGRID) [PMID 35944360]; SF3B1 (BioGRID) [PMID 35944360]; SF3B2 (BioGRID) [PMID 35944360]; SF3B3 (BioGRID) [PMID 35944360]; SF3B4 (BioGRID) [PMID 35944360]; SF3B5 (BioGRID) [PMID 35944360]; SF3B6 (BioGRID) [PMID 35944360]; SFN (BioGRID) [PMID 35944360]; SFPQ (BioGRID) [PMID 35944360]; SFSWAP (BioGRID) [PMID 35944360]; SFXN1 (BioGRID) [PMID 35944360]; SFXN2 (BioGRID) [PMID 35944360]; SFXN3 (BioGRID) [PMID 35944360]; SFXN4 (BioGRID) [PMID 35944360]; SGF29 (BioGRID) [PMID 35944360]; SGPL1 (BioGRID) [PMID 35944360]; SGTA (BioGRID) [PMID 35944360]; SH3BGRL3 (BioGRID) [PMID 35944360]; SH3GL1 (BioGRID) [PMID 35944360]; SH3KBP1 (BioGRID) [PMID 35944360]; SH3PXD2A (BioGRID) [PMID 35944360]; SHB (BioGRID) [PMID 35944360]; SHMT1 (BioGRID) [PMID 35944360].
ZRANB1 interacts with SHMT2 (BioGRID) [PMID 35944360]; SHPRH (BioGRID) [PMID 33853758]; SHTN1 (BioGRID) [PMID 35944360]; SIKE1 (BioGRID) [PMID 33853758]; SIN3A (BioGRID) [PMID 35944360]; SINHCAF (BioGRID) [PMID 35944360]; SIPA1L1 (BioGRID) [PMID 33853758]; SIPA1L3 (BioGRID) [PMID 33853758]; SIRT2 (BioGRID) [PMID 35944360]; SIRT6 (BioGRID) [PMID 35944360]; SIRT7 (BioGRID) [PMID 35944360]; SKA1 (BioGRID) [PMID 35944360]; SKI (BioGRID) [PMID 35944360]; SKIC2 (BioGRID) [PMID 35944360]; SKIC3 (BioGRID) [PMID 35944360]; SKIC8 (BioGRID) [PMID 35944360]; SKP1 (BioGRID) [PMID 35944360]; SLAIN2 (BioGRID) [PMID 35944360]; SLBP (BioGRID) [PMID 35944360]; SLC12A4 (BioGRID) [PMID 35944360]; SLC12A7 (BioGRID) [PMID 35944360]; SLC16A1 (BioGRID) [PMID 35944360]; SLC16A3 (BioGRID) [PMID 35944360]; SLC1A3 (BioGRID) [PMID 35944360]; SLC1A5 (BioGRID) [PMID 35944360].
ZRANB1 interacts with SLC25A1 (BioGRID) [PMID 35944360]; SLC25A10 (BioGRID) [PMID 35944360]; SLC25A11 (BioGRID) [PMID 35944360]; SLC25A12 (BioGRID) [PMID 33853758]; SLC25A13 (BioGRID) [PMID 35944360]; SLC25A22 (BioGRID) [PMID 35944360]; SLC25A3 (BioGRID) [PMID 35944360]; SLC25A33 (BioGRID) [PMID 35944360]; SLC25A4 (BioGRID) [PMID 35944360]; SLC25A5 (BioGRID) [PMID 35944360]; SLC25A6 (BioGRID) [PMID 35944360]; SLC26A6 (BioGRID) [PMID 35944360]; SLC27A4 (BioGRID) [PMID 35944360]; SLC2A1 (BioGRID) [PMID 35944360]; SLC2A3 (BioGRID) [PMID 35944360]; SLC30A1 (BioGRID) [PMID 35944360]; SLC30A7 (BioGRID) [PMID 33853758]; SLC31A1 (BioGRID) [PMID 35944360]; SLC35B2 (BioGRID) [PMID 35944360]; SLC35E1 (BioGRID) [PMID 35944360]; SLC38A10 (BioGRID) [PMID 35944360]; SLC38A2 (BioGRID) [PMID 35944360]; SLC38A3 (BioGRID) [PMID 35944360]; SLC39A14 (BioGRID) [PMID 35944360]; SLC39A7 (BioGRID) [PMID 35944360].
ZRANB1 interacts with SLC3A2 (BioGRID) [PMID 35944360]; SLC46A1 (BioGRID) [PMID 35944360]; SLC4A1AP (BioGRID) [PMID 35944360]; SLC4A2 (BioGRID) [PMID 35944360]; SLC5A6 (BioGRID) [PMID 35944360]; SLC7A1 (BioGRID) [PMID 35944360]; SLC7A5 (BioGRID) [PMID 35944360]; SLF2 (BioGRID) [PMID 35944360]; SLIRP (BioGRID) [PMID 35944360]; SLK (BioGRID) [PMID 35944360]; SLMAP (IntAct/BioGRID) [PMID 19615732, 23277359, 33853758]; SLTM (BioGRID) [PMID 35944360]; SLU7 (BioGRID) [PMID 35944360]; SLX9 (BioGRID) [PMID 35944360]; SMAD3 (BioGRID) [PMID 35944360]; SMAD5 (BioGRID) [PMID 35944360]; SMARCA1 (BioGRID) [PMID 35944360]; SMARCA4 (BioGRID) [PMID 35944360]; SMARCA5 (BioGRID) [PMID 35944360]; SMARCAD1 (BioGRID) [PMID 35944360]; SMARCB1 (BioGRID) [PMID 35944360]; SMARCC1 (BioGRID) [PMID 35944360]; SMARCC2 (BioGRID) [PMID 35944360]; SMARCD2 (BioGRID) [PMID 35944360]; SMARCE1 (BioGRID) [PMID 35944360].